# striated muscle atrophy (GO:0014891)

Organism: Mus musculus
Source: miEAA, GO Annotations indirect mature

microRNAs (1):
mmu-miR-24-3p
